Organism: Saccharomyces cerevisiae S288C
Source: Gene Ontology annotations
Aspect: molecular function
Evidence codes: EXP inferred from experiment; IEA electronic annotation

Genes annotated directly (1):
- PUS7: enables, EXP PMID:14561887; EXP PMID:25219674; EXP PMID:35058356; IEA

GO term: tRNA pseudouridine(13) synthase activity
Catalysis of the reaction: uridine(13) in tRNA = pseudouridine(13) in tRNA.
Identifier: GO:0160150
Parent terms: is a tRNA pseudouridine synthase activity
